Organism: Homo sapiens
Source: Harmonizome dataset TargetScan Predicted Conserved microRNA Targets
Set type: microRNA
Association: target gene-microRNA associations predicted using conserved miRNA seed sequences
Measurement: association by computational motif search

Genes (187):
SRRM2, PPM1A, MGAT2, IL1R1, PCDH20, TM2D3, MBD2, BCL7A, PCDHA13, CIMIP2A, PCDHA2, PCDHA8, PCDHA10, PCDHA11, PCDHA12, PCDHA3, PCDHA1, PCDHA6, PCDHA9, DCUN1D4, PCDHA5, PCDHAC2, PCDHAC1, PCDHA4, PCDHA7,
PAN3, ECSIT, KDM5B, ZBTB43, KMT5B, NPTN, WDFY3, PLEKHA5, TBX2, PDS5A, ASB7, R3HDM1, HAPLN2, SGSM1, STK3, TASL, FRS2, KMT2D, TMPO, SMURF1, DHX33, EGR4, CAB39, LMX1A, CTNND2,
SBNO1, TJP1, SLC34A2, HECW2, TRIM2, BTG2, MEGF9, SYN2, SIK3, PHF13, DCAF10, NPAS2, CPLX2, CASK, WWC1, CDKN2D, PDPK1, HIVEP2, BCLAF1, MAGI2, MMP15, CTCF, NR3C1, GABPB1, RNF141,
VAPA, MINAR1, NKAIN2, GABRB2, GLG1, LHFPL4, ATG9A, E2F6, KIF5B, ZIC3, RAB3GAP1, MEAF6, PLEKHA1, MTSS1, IRF2, ZNF507, GPBP1L1, ZNF395, TNRC6B, DLG2, TAL1, CHL1, GLCE, PTPRF, BCL2L11,
PPP1R3A, SOX11, ANKRD52, TNS1, ATXN7L1, RLF, C2orf68, TENT5A, GTF2A2, CNN3, FOXD2, KCMF1, TRAPPC8, TXNDC5, MAST1, SEMA5B, BTBD3, GATA2, RANBP9, TOMM70, UBE2F, GNAI3, CCSER2, CNKSR2, NRXN1,
NFKB2, GORASP2, DGKB, CD164, RTN4RL1, EIF4E, STX5, SKI, MRTFB, CDKN1A, SERTAD4, BAG5, ZC3H12C, B3GALNT2, SFTA3, THRB, MGMT, TP53INP1, SMPD3, MOB4, HSPE1-MOB4, SHISA9, FBXO45, IRS1, SPOCK1,
RTF1, CACNB4, UBQLN2, ZEB2, PCDH10, PITPNM2, BCLAF3, FBXW2, KCNH1, SBF1, RFX7, RUNX1T1, FOXP2, ZFAND5, EFNA3, BID, FGF7, KPNA4, MARCKS, ETV1, OXSR1, MBNL2, SIK2, PKD1, BNC2,
MAPK1, ONECUT2, SEC62, TAB3, ACTR1A, PLXNA2, CILK1, METTL8, LIN28B, BRWD3, ACVR2B, SRRM4

Set: hsa-miR-4718
Link: http://www.targetscan.org/cgi-bin/targetscan/vert_70/targetscan.cgi?mirg=hsa-miR-4718
